Organism: Homo sapiens
Source: Harmonizome dataset ENCODE Transcription Factor Binding Site Profiles
Set type: transcription factor binding site profile
Association: gene-transcription factor binding site profile associations by binding of transcription factor near transcription start site of gene in cell line
Measurement: transcription factor DNA-binding by ChIP-seq

Genes (91):
AGPAT4-IT1, AKIRIN1, ALDH1A2, BRINP2, C1orf210, C1R, CACHD1, CACNA2D1, CBY1, CCDC63, CD200, CDX1, CHFR, CNOT12, COXFA4L3, CSF2RB, DBIL5P2, EEF1A1, ELL, ESRG, FCHO1, FGF2, FSBP, GABRA5, GADD45G,
GIMAP5, GRWD1, H1-2, H1-5, H2AC16, H2AC6, H2AC7, H2AC8, H2BC4, H2BC7, H2BC8, H3C2, H3C4, H4C11, HORMAD2, HOXB1, KDM2B, LEFTY1, LINC00273, LOC100131496, LRRTM3, LRRTM4, MALAT1, MIR130B, MIR301B,
MIR302A, MIR302B, MIR302C, MIR302D, MIR3648-1, MIR367, MIR3687-1, MIR4674, MIR663A, MIR9-2, MRPL44, MYO1F, NADK, NANOG, NDUFS7, NEUROG1, NOTCH1, NPAS4, NRARP, OBI1, PCSK1, PIPOX, PLXNA2, POLR2A, RBM17,
REST, RNU4ATAC, RP9P, SFRP2, SNRPN, SNX16, SRRM4, SSBP2, STAT3, TGIF2, THEM4, UBC, USP15, USP44, WDR74, ZBTB4

Gene list: POU5F1_H1-hESC_hg19_2
